# SCNN1G

Organism: Homo sapiens
Source: Harmonizome dataset Pathway Commons Protein-Protein Interactions
Set type: interacting protein
Association: protein-protein associations from low-throughput or high-throughput protein-protein interaction data
Measurement: association by data aggregation

sodium channel, non voltage gated 1 gamma subunit. Nonvoltage-gated, amiloride-sensitive, sodium channels control fluid and electrolyte transport across epithelia in many organs. These channels are heteromeric complexes consisting of 3 subunits: alpha, beta, and gamma. This gene encodes the gamma subunit, and mutations in this gene have been associated with Liddle syndrome. [provided by RefSeq, Apr 2009] (NCBI Entrez Gene Database, 6340)

Genes (25):
AP1M2, COMMD1, EPN1, MAPK1, NEDD4, NEDD4L, RAF1, SCNN1A, SCNN1B, SCNN1D, SERP1, SGK1, SGK2, SGK3, STX1A, TSC22D3, UBC, USP10, USP2, WNK1, WNK2, WNK3, WNK4, WWP1, WWP2

Link: http://www.ncbi.nlm.nih.gov/gene/6340
